Organism: Homo sapiens
Source: miEAA, NPInter precursor

microRNAs (1):
- hsa-mir-320a

microRNA set: CABIN1
